MP_IMPAIRED_SYNAPTIC_PHYSIOLOGY
Mus musculus, MSigDB 2026.2.Mm, Mammalian Phenotype Ontology

any functional impairment of a synapse

Exact source: MP:0021010

Members (52):
- Tnc (tenascin C)
- Pick1 (protein interacting with C kinase 1)
- Ehmt1 (euchromatic histone methyltransferase 1)
- Elfn1 (leucine rich repeat and fibronectin type III, extracellular 1)
- Usp14 (ubiquitin specific peptidase 14)
- Ftsj1 (FtsJ RNA 2'-O-methyltransferase 1)
- Vrk2 (vaccinia related kinase 2)
- Plat (plasminogen activator, tissue)
- Pip5k1c (phosphatidylinositol-4-phosphate 5-kinase, type 1 gamma)
- Grn (granulin)
- Dbn1 (drebrin 1)
- Gria1 (glutamate receptor, ionotropic, AMPA1 (alpha 1))
- Bdnf (brain derived neurotrophic factor)
- Gria2 (glutamate receptor, ionotropic, AMPA2 (alpha 2))
- Dpysl4 (dihydropyrimidinase-like 4)
- Shank3 (SH3 and multiple ankyrin repeat domains 3)
- Grin2b (glutamate receptor, ionotropic, NMDA2B (epsilon 2))
- Add2 (adducin 2)
- Mbnl2 (muscleblind like splicing factor 2)
- Ntrk2 (neurotrophic tyrosine kinase, receptor, type 2)
- Vldlr (very low density lipoprotein receptor)
- Rbfox3 (RNA binding protein, fox-1 homolog (C. elegans) 3)
- Stx1a (syntaxin 1A (brain))
- Ythdf1 (YTH N6-methyladenosine RNA binding protein 1)
- Nr2f1 (nuclear receptor subfamily 2, group F, member 1)
- Zdhhc7 (zinc finger, DHHC domain containing 7)
- Adcy1 (adenylate cyclase 1)
- Thrb (thyroid hormone receptor beta)
- Clcn3 (chloride channel, voltage-sensitive 3)
- Syngap1 (synaptic Ras GTPase activating protein 1 homolog (rat))
- Ksr1 (kinase suppressor of ras 1)
- Syngr1 (synaptogyrin 1)
- Rims1 (regulating synaptic membrane exocytosis 1)
- Adgrb1 (adhesion G protein-coupled receptor B1)
- Jade2 (jade family PHD finger 2)
- Clptm1 (cleft lip and palate associated transmembrane protein 1)
- Kif17 (kinesin family member 17)
- Cpne6 (copine VI)
- Trmt10a (tRNA methyltransferase 10A)
- Clip2 (CAP-GLY domain containing linker protein 2)
- Kcnc1 (potassium voltage gated channel, Shaw-related subfamily, member 1)
- Map6 (microtubule-associated protein 6)
- Cdh2 (cadherin 2)
- Nlgn3 (neuroligin 3)
- Rasgrf1 (RAS protein-specific guanine nucleotide-releasing factor 1)
- Kif3b (kinesin family member 3B)
- Nrgn (neurogranin)
- Nsmf (NMDA receptor synaptonuclear signaling and neuronal migration factor)
- Mtnr1b (melatonin receptor 1B)
- Srcin1 (SRC kinase signaling inhibitor 1)
- Caln1 (calneuron 1)
- Fmr1 (fragile X messenger ribonucleoprotein 1)
